Emate compound
Homo sapiens, DSigDB

Evidence: ChEMBL activity

Targets (1):
- SULT2A1 (sulfotransferase family 2A member 1)
